Transcription factor: LMX1A (LIM homeobox transcription factor 1 alpha)
Species: Homo sapiens
Database: ChEA3 tissue library, innate immunity
Content: genes co-expressed with the factor in samples of this tissue

Co-expressed genes (300):
RP11-548K12.12, SLC22A12, OR5BL1P, RP5-1125M8.3, BNIP3P36, GRAMD4P1, RP11-80F22.16, ZCCHC13, RP11-655G22.2, BX682235.1, OR2P1P, GLUD1P9, RP11-616M22.9, NANOGP9, RP11-104C4.2, OR2M1P, LCE1D, RP11-478L17.1, RP11-25C15.1, SLC7A15P, RP11-112L18.1, LCE1E, RP11-368M16.10, RP11-46D6.4, OR13Z1P,
NEU2, CTD-2011G17.1, RP11-321E2.6, ELSPBP1, SLC2AXP1, RP11-1037D22.1, RP4-593A12.1, RP11-358N4.3, RP11-107P7.6, KRT18P54, AC140725.8, PRSS3P1, ST6GALNAC4P1, KRT83, CICP9, ACTR6P1, PRAMEF25, RP11-22C8.1, DSCR4, AC114755.3, TERF1P2, RP11-448K10.1, CYCSP25, LA16C-349E11.1, EI24P3,
OR4K15, RP11-158O16.1, KRT18P27, VN1R33P, RP11-498M14.2, OR2T6, RFPL4AP5, RP11-227H4.1, CTC-436K13.4, GS1-383H3.6, OR10A5, RP11-468N14.10, KRTAP10-8, OR6C6, TMEM174, KRT33A, RP11-561N12.6, RP11-787D11.1, OR4A42P, LAMTOR3P1, PPP1R11P2, AC130464.1, TIMM9P3, CTD-2501O3.2, STARP1,
PAX7, POM121L8P, MAS1L, ZNF646P1, RP11-405F3.2, RP13-210D15.1, KRT18P45, OR1M1, ZNF317P1, CSF2RBP1, RP11-498M14.1, B4GALNT2P1, OR5AM1P, CTD-2517O10.5, OR9K2, CRYZP2, GLT6D1, OR8G7P, PRDX3P4, CNN2P7, DPPA5P2, UCMA, RP11-597A11.4, OR4A13P, CICP3,
SRGNP1, RP11-434D2.9, RPL5P16, GEMIN2P2, PRAMEF7, PPP1R26P4, MED15P1, HNRNPA1P17, AP1S2P1, HOXD3, GK2, HMGB1P25, PSMB11, LIPF, RPL23AP41, SNRPCP9, GPHB5, RP11-756P10.7, RAC1P3, VN1R78P, GOLGA2P1, RP11-497J7.1, OR12D3, RP11-463C14.1, NAT2,
REG1A, SEC63P2, KB-288A10.17, TGM6, SIGLEC30P, RAF1P1, FAM90A14, LL22NC03-22A12.9, RTP2, AGPS-DT, KCNK4, RP11-49P4.7, MYOC, WNT8A, OR51K1P, RP11-93M12.1, PRR35, RFX6, RP11-368M16.6, RP11-74K11.1, RP11-90K18.1, CACNA1C, RP11-285A15.1, MMP27, MTCO1P31,
RP11-290L7.3, GALR3, TP53TG3B, TRIM51JP, RP11-113D6.9, ATP9A, VSTM5, ADAM3B, MARK2P15, TEX38, NMUR2, TSPYL6, TH, MRGPRD, GAS2L2, CHN1, LHX1, RP11-551G24.3, RP11-142I2.1, GPRIN2, CNTNAP4, NXPH4, BCHE, NDFIP1, CYCSP20,
PPP1R2P10, FRMPD4, GBX2, MDK, USP17L15, ACSS3, NUMBL, GDF10, PLPPR1, RPS8P6, ENC1, MLC1, RHOBTB3, LYPD6, ITGB4, ADCY2, IL17RD, CPE, NLGN4X, KCNK2, RP11-463M16.5, IGFBP5, KLK15, DAB2IP, COL1A1,
LRRC17, C11orf87, RP11-215A19.2, APCDD1, GYG2, CCDC184, GPR37, COL3A1, BMP7, TUBB4A, CRMP1, SCD5, TUSC3, VSTM2A, FRZB, POU3F3, CTXN1, ADGRL3, GLI2, FEZ1, APLP1, EN2, CDK5R2, KIAA0408, ZIC2,
CACNG4, NTRK3, STXBP1, IRS1, GDPD2, PGAP4, SCG2, ARK2C, NPAS3, LRRN1, CD24, CDH4, LYPD1, GPM6A, WNT3, MAGEF1, DBN1, PDZRN3, CTNNA2, RP11-382A20.3, GPRC5B, COL1A2, PROM1, NCAM2, SMARCA1,
RGMA, ABI2, IRX2, BOC, OR5H5P, LMTK3, FAM171A1, CTD-2027I19.2, HTATSF1, GTF2IP1, CORO2B, BRINP1, RNF182, COL21A1, SPRY1, JAM2, GDAP1L1, MTCO3P15, CACHD1, MAGED4, PAM, SALL2, ADCYAP1, RFX4, KLF7,
KDM5B, YBX1P5, NDN, KIF26B, MIR1915HG, NLGN3, BBS1, MYT1, TSPAN5, PKIA, LDOC1, SGCE, RCAN2, FMN2, STX1B, PJA1, SORBS1, RP11-114H7.1, TSPAN11, SLC18A3, SYBU, SMIM13, RAB3A, LDB2, DCLK1
